Gene set: Generic transcription pathway
Species: Homo sapiens
Database: Enrichr library BioPlanet 2019
Set type: genes taking part in a curated pathway
Resource: https://tripod.nih.gov/bioplanet/

Genes (377):
AR, CARM1, CCN2, CCNC, CCNT1, CCNT2, CDK8, CDK9, CDKN2B, CHD9, CREBBP, E2F4, E2F5, ESR1, ESR2, ESRRA, ESRRB, ESRRG, HDAC1, HELZ2, HNF4A, HNF4G, JUNB, KAT2A, KAT2B,
MAML1, MAML2, MAML3, MAMLD1, MED1, MED10, MED12, MED13, MED14, MED15, MED16, MED17, MED20, MED23, MED24, MED25, MED26, MED27, MED30, MED31, MED4, MED6, MED7, MED8, MEN1,
MYC, NCOA1, NCOA2, NCOA3, NCOA6, NCOR1, NCOR2, NEDD4L, NOTCH1, NOTCH2, NOTCH3, NOTCH4, NPPA, NR0B1, NR0B2, NR1D1, NR1D2, NR1H2, NR1H3, NR1H4, NR1I2, NR1I3, NR2C1, NR2C2, NR2C2AP,
NR2E1, NR2E3, NR2F1, NR2F6, NR3C1, NR3C2, NR4A1, NR4A2, NR4A3, NR5A1, NR5A2, NR6A1, NRBF2, NRBP1, PARP1, PGR, PPARA, PPARD, PPARG, PPM1A, RARA, RARB, RARG, RBL1, RBPJ,
RNF111, RORA, RORB, RORC, RPS27A, RUNX2, RXRA, RXRB, RXRG, SERPINE1, SKI, SKIL, SMAD2, SMAD3, SMAD4, SMAD7, SMARCD3, SMURF2, SNW1, SP1, TBL1X, TBL1XR1, TBX5, TEAD1, TEAD2,
TEAD3, TEAD4, TFDP1, TFDP2, TGIF1, TGIF2, TGS1, THRA, THRB, TRIM28, TRIM33, UBA52, UBB, UBC, UBE2D1, UBE2D3, USP9X, VDR, WWTR1, YAP1, ZFP1, ZFP2, ZFP28, ZFP37, ZFP69,
ZFP69B, ZFP90, ZIK1, ZIM2, ZIM3, ZKSCAN1, ZKSCAN3, ZKSCAN4, ZKSCAN5, ZKSCAN7, ZKSCAN8, ZNF10, ZNF100, ZNF101, ZNF112, ZNF114, ZNF12, ZNF124, ZNF133, ZNF135, ZNF136, ZNF138, ZNF14, ZNF140, ZNF141,
ZNF154, ZNF155, ZNF157, ZNF160, ZNF169, ZNF17, ZNF175, ZNF18, ZNF180, ZNF184, ZNF189, ZNF19, ZNF195, ZNF197, ZNF2, ZNF20, ZNF200, ZNF202, ZNF205, ZNF208, ZNF211, ZNF212, ZNF213, ZNF214, ZNF215,
ZNF221, ZNF222, ZNF223, ZNF224, ZNF225, ZNF226, ZNF227, ZNF23, ZNF230, ZNF233, ZNF234, ZNF235, ZNF248, ZNF25, ZNF250, ZNF253, ZNF254, ZNF256, ZNF257, ZNF26, ZNF263, ZNF264, ZNF266, ZNF267, ZNF268,
ZNF273, ZNF274, ZNF28, ZNF282, ZNF285, ZNF286A, ZNF287, ZNF3, ZNF30, ZNF300, ZNF302, ZNF304, ZNF311, ZNF317, ZNF320, ZNF324, ZNF331, ZNF333, ZNF334, ZNF337, ZNF33A, ZNF33B, ZNF34, ZNF343, ZNF347,
ZNF350, ZNF354A, ZNF354B, ZNF354C, ZNF37A, ZNF382, ZNF383, ZNF394, ZNF398, ZNF41, ZNF415, ZNF416, ZNF417, ZNF418, ZNF419, ZNF420, ZNF425, ZNF426, ZNF429, ZNF43, ZNF430, ZNF431, ZNF432, ZNF433, ZNF436,
ZNF439, ZNF440, ZNF441, ZNF442, ZNF443, ZNF445, ZNF446, ZNF45, ZNF454, ZNF460, ZNF468, ZNF471, ZNF473, ZNF479, ZNF480, ZNF483, ZNF484, ZNF485, ZNF486, ZNF490, ZNF492, ZNF493, ZNF496, ZNF500, ZNF506,
ZNF510, ZNF514, ZNF517, ZNF519, ZNF528, ZNF529, ZNF530, ZNF540, ZNF543, ZNF544, ZNF546, ZNF547, ZNF548, ZNF549, ZNF550, ZNF551, ZNF552, ZNF554, ZNF555, ZNF556, ZNF557, ZNF558, ZNF559, ZNF560, ZNF561,
ZNF562, ZNF563, ZNF564, ZNF565, ZNF566, ZNF567, ZNF568, ZNF569, ZNF570, ZNF571, ZNF573, ZNF577, ZNF582, ZNF583, ZNF584, ZNF585A, ZNF585B, ZNF586, ZNF587, ZNF589, ZNF595, ZNF596, ZNF597, ZNF599, ZNF600,
ZNF605, ZNF606, ZNF607, ZNF610, ZNF611, ZNF613, ZNF614, ZNF615, ZNF616, ZNF619, ZNF620, ZNF621, ZNF624, ZNF625, ZNF626, ZNF627, ZNF641, ZNF649, ZNF655, ZNF658, ZNF658B, ZNF708, ZNF773, ZNF92, ZNF99,
ZSCAN25, ZSCAN32
